Organism: Candida albicans SC5314
Source: Gene Ontology annotations
Aspect: biological process
Evidence codes: IEA electronic annotation

Genes annotated directly (2):
- HOG1 (mitogen-activated protein kinase): acts upstream of or within, IEA
- SWI4 (SBF complex DNA-binding subunit): acts upstream of or within, IEA

Further genes annotated to more specific terms (20):
CAALFM_C600260WA CAALFM_C105370CA MAD2 MIH1 CAALFM_C207530CA RAD53 CDC28 TOR1 CAALFM_C101180CA CDC27 HST7 MEC1 TEL1 SHA3 YPT31 CLB2 IPL1 MPS1 SWE1 BUB1

GO term: regulation of meiotic cell cycle
Any process that modulates the rate or extent of progression through the meiotic cell cycle.
Identifier: GO:0051445
Synonyms: meiotic cell cycle modulation; meiotic cell cycle regulation; modulation of meiotic cell cycle progression; regulation of meiotic cell cycle progression; regulation of progression through meiotic cell cycle
Parent terms: is a regulation of cell cycle; is a regulation of reproductive process
Regulates: regulates meiotic cell cycle
Child terms with annotated genes: regulation of sexual sporulation (4); regulation of meiotic nuclear division (5); positive regulation of meiotic cell cycle (5); negative regulation of meiotic cell cycle (10); regulation of cell cycle switching, mitotic to meiotic cell cycle (3); regulation of initiation of premeiotic DNA replication (4)
